Organism: Drosophila melanogaster
Source: Alliance of Genome Resources disease annotations
Evidence codes: IEA electronic annotation

Associated genes (1):
- Kank (kank): implicated via orthology, IEA based on KANK1 (Hsa)

Disease: spastic quadriplegic cerebral palsy 2
A spastic quadriplegic cerebral palsy that has material basis in deletion of the ANKRD15 gene (KANK1) inherited on the paternal allele.
Identifier: DOID:0081360
Synonyms: CPSQ2; KANK1-RELATED CONDITION; KANK1- RELATED DISORDER
Parent terms: is a spastic quadriplegic cerebral palsy
